cellular response to macrophage colony-stimulating factor stimulus
Homo sapiens, miEAA, miRPathDB GO Biological process mature

microRNAs (1):
- hsa-miR-146a-5p
